Organism: Homo sapiens
Source: Harmonizome dataset GWASdb SNP-Phenotype Associations
Set type: phenotype
Association: gene-phenotype associations by manual GWAS curation
Measurement: genetic association by data aggregation from genome-wide association and other genetic association studies

Genes (62):
NOS1AP CNOT1 CEP85L KCNQ1 RNF207 ATP1B1 SCN5A LIG3 FADS1 C18ORF21 TCL6 DPT TMEM44 ARHGAP10 PTPRG RPRD1A SLC4A4 PDE3A TTN IL5RA ELMO1 TRPM7 CLDN15 KCNH2 OSBPL6
CNTNAP2 CCND2 PDZRN3 CLDN14 CAMK1D FOXP1 LDB2 PRKCE ADAMTSL1 ROS1 FGF14 GNAL MBP CREBBP NME7 NUAK1 UNC13C FRMD6 NCOA2 NKX2-5 DAB1 AJAP1 PACSIN1 KCNK1 SOX5
TUSC3 CORIN C11orf21 USP31 TCEA3 LPP SLC6A5 SLC9A9 ASTN1 NFATC2 AKAP6 LYRM4

Set: shortened qt interval
Decreased time between the start of the Q wave and the end of the T wave as measured by the electrocardiogram (EKG). (Human Phenotype Ontology, HP_0012232)
Link: http://jjwanglab.org/gwasdb/gwasdb2/gwasdb2/go_trait/HP:0012232
